Organism: Homo sapiens
Source: Harmonizome dataset Phosphosite Textmining Biological Term Annotations
Set type: biological term
Association: protein-biological term associations by occurrence of biological term in abstracts of publications describing phosphosite on protein
Measurement: association by text-mining

Genes (95):
ADRB2, AKT1, AP2B1, APPL1, AQP2, AQP4, ARHGEF7, ATF2, ATF7, BACE1, BAD, BATF, BCKDHA, CACNB2, CBLB, CD3G, CEBPA, CEBPB, CREB1, DAB2, DAPK3, DUSP1, EEF2, EEF2K, EIF2S1,
EIF4E, EIF4EBP1, EIF4G1, F2R, FLRT1, FOS, FOXO3, GATA4, HSF1, HSPB6, IGFBP1, IKBKB, IKBKE, IKBKG, IL6ST, IRF7, IRS1, ITGB3, JDP2, JUN, KCNIP3, KIT, L1CAM, LAMTOR5, LRRK2,
MAFA, MAFB, MAP2K4, MAPK1, MAPK14, MAPK3, MELK, MITF, MTOR, MYL12B, NFE2L1, NFE2L2, NFKBIA, NOS3, NR3C1, NRL, ODF1, PAWR, PIK3R1, PLA2G4A, PPP1R12A, PRKAA1, PRKCA, PRKCD, PRKCE,
PTK2, PXN, RARB, RET, RPS6, RPS6KB1, SGK1, SHC1, SIK1, SLAMF1, SLC18A3, SLC2A4, SP1, SRC, STAT3, SYN3, TP53, TRPC3, USF1, VAMP4

Gene set: leucine
